# Signaling by Rho GTPases

Organism: Homo sapiens
Source: Harmonizome dataset Reactome Pathways 2024
Set type: pathway
Association: protein-pathway associations from curated pathways
Measurement: association by literature curation

Genes (672):
PPP2R5C, CENPM, ARHGAP5, ARHGAP45, PAK3, HINT2, CDC42EP5, NUP98, PFN2, LIMK2, PGRMC2, HSP90AA1, NOX1, TUBB2B, CFL1, RANGAP1, RHOF, CAPZB, FAM13A, MAPK11, ABR, KIF5A, CYFIP1, WDR11, SNAP23,
SPTAN1, SGO1, DSN1, RHOJ, OBSCN, MAPK1, NCOA2, TIAM1, ARHGAP29, CAV1, ZNF512B, ZAP70, CHN1, RHOH, ARHGAP31, SPC24, CCT7, PRC1, SHMT2, DSP, MYO9A, SPDL1, ACTR2, RNF20, ARMCX3,
SOWAHC, PKP4, H2AC6, GIT1, CENPU, H2BC3, ARHGEF19, H2AZ2, STBD1, RHOG, STX5, GJA1, TUBB6, TJP2, ARHGEF16, CKAP5, VAPB, WHAMM, TMEM59, MTMR1, ACTG1, RHPN2, NUP133, PLEKHG2, FAM169A,
ITSN1, CENPH, KLC3, SPATA13, ACTC1, HSP90AB1, ELMO2, FGD2, MIS12, NOXO1, TUBB4A, RCC2, ARHGAP23, IQGAP3, PIK3C3, TUBA4A, KDM1A, CSK, DYNLL2, CLIP1, AR, VCP, DBT, ABCD3, ARHGAP8,
TUBA3E, ARHGAP33, FAM135A, ARHGAP32, ARHGEF26, VMA22, ANKRD26, PFN1, NCK2, SGO2, NHS, FERMT2, H2AC18, CKAP4, KCTD3, OCRL, DYNC1H1, MYL9, KALRN, EPHA2, ARFGAP3, RALGAPA1, UBXN11, PIN1, PLEKHG5,
PIK3R2, RHOU, RHOA, KIF2A, H2BC26, TAOK1, ZWINT, GOLGA3, WIPF2, PPP1R14A, RACGAP1, PLXND1, ACBD5, GRB7, H2AC4, TUBA3C, DIAPH1, CDC25C, ABL1, ITSN2, ARHGAP35, CCT2, ARHGAP42, YKT6, NUDC,
ARHGEF3, PDE5A, CLASP1, AKAP12, PRKCD, ITGB3BP, RHOV, WIPF1, ARAP2, TOR1AIP1, TUBA1C, ARFGAP2, FNBP1L, TXNL1, LCK, H2AJ, SYDE1, ECT2, CDC42EP3, LAMTOR1, ARHGDIA, EPSTI1, TMPO, NSL1, H2AX,
ARHGEF9, NCK1, FNBP1, ACTR3, MYO6, PHIP, AMIGO2, H2BC13, LBR, XPO1, SPC25, PTPN13, GOLGA8R, AKAP13, TUBA8, ARHGAP11A, TRIO, POTEE, LMAN1, TUBB1, DYNC1LI1, TUBB3, MRTFA, ALDH3A2, ABL2,
ARHGAP4, PPP2CB, PPP2R1A, ARHGAP24, PRKCA, EFHD2, C1QBP, FRS2, DOCK1, INCENP, NDUFA5, NCF1, DEPDC1B, RASGRF2, ARHGEF40, PPP2CA, TUBAL3, ARHGAP39, PLEKHG3, ARHGAP17, VIM, KNL1, BRK1, TUBB4B, CPSF7,
MAPK14, BIRC5, NUF2, BCAP31, H2BC12L, KLC2, TPM4, DOCK10, ARHGDIG, PPP2R1B, KLC4, ARHGAP10, VAV2, SLK, KLK3, SCFD1, IQGAP2, CEP97, RND1, MAD1L1, PPP2R5B, JUP, MTX1, RPS27, TUBB8B,
ARHGAP40, ANLN, ARHGEF10L, ARHGEF2, SRF, STK38, H2AB1, PLD1, TUBA1B, RAB7A, STIP1, WASF1, CKB, HNRNPC, DOCK4, SEH1L, OPHN1, TNFAIP1, DDRGK1, CENPP, MYLK, BCR, ROCK1, OSBPL11, ANKLE2,
ARHGAP30, RAC2, EVL, PIK3R3, PPP1CC, H4C1, H2BC11, ARPC1B, MYH9, FLNA, MCAM, ARHGAP18, ROPN1, MYH14, STARD13, CYBA, PLK1, FILIP1, MTR, CDH1, COPS4, RTKN, KCTD13, PLEKHG4, LEMD3,
TMEM87A, NOX3, CDC42BPA, ALS2, WDR6, ARHGEF11, KNTC1, ROCK2, STARD8, FAM91A1, NSFL1C, ARHGEF1, H2BC17, DOCK2, AAAS, H2AC7, TRA2B, MAPK3, VRK2, SPTBN1, YWHAH, SLC4A7, NCKAP1, TIAM2, HSPE1,
CENPN, ARHGEF17, CENPF, NUP43, DVL3, RRAS2, SWAP70, AURKB, TPM3, CENPT, ACTN1, CPD, MPP7, TUBB8, CDC42EP2, TUBB2A, ARHGEF12, NCKAP1L, ARAP1, CPNE8, KTN1, PKN2, CCDC187, CCP110, H2BC5,
FGD4, NGEF, SRGAP1, DYNC1I2, WASF3, TRIP10, SPEN, FAM13B, CLTC, PAK4, DAAM1, CTNNA1, PLXNB1, RAC1, CALM1, STAM, CTTN, ESYT1, MSI2, FGD3, GOPC, PKN1, WDR81, FMNL3, STMN2,
CLASP2, ARHGEF15, TFRC, CDC42EP4, GARRE1, GFOD1, ADD3, PLEKHG1, YWHAE, BASP1, ARHGAP22, DYNC1LI2, ANKFY1, NUP85, SRC, ACTB, H3-3A, NUP37, ARHGAP27, NCF2, BUB1B, SRGAP3, RANBP2, LMNB1, VAMP3,
H2BC21, ARPC2, H2BC4, DDX4, MCF2L, KIF14, ARHGAP15, KLC1, ARHGAP25, RHOB, NDEL1, TAGAP, STAM2, CDC42BPB, DOCK7, PPP2R5A, ARHGEF7, NISCH, NUP160, SYDE2, DSG1, FAF2, ARHGEF39, PPP1R12A, PARD6B,
DIAPH2, CYBB, CENPO, TUBA4B, ARPC4, BAIAP2L1, SOS1, NDUFS3, H3C8, B9D2, SCAI, ATP6AP1, CTNNB1, MYL6, FMNL1, NOXA1, KIF2B, FARP2, SH3PXD2A, ARHGEF5, CUL3, BAIAP2L2, ARHGEF4, RASAL2, CENPA,
YWHAG, H2AC14, RND3, PLEKHG4B, HMOX2, FARP1, H2BC12, FLOT1, STEAP3, LETM1, RALBP1, SLITRK5, CDKN1B, ARHGAP21, CENPL, PPP2R5D, TWF1, CDCA8, SEMA4F, NDE1, FGD1, SEC13, KDM4C, SFN, ABI1,
LIN7B, DYNC1I1, ARPC5, CCT6A, ERCC6L, MACO1, DLG5, PPP1CB, SH3BP1, PICALM, ARHGAP20, COPS2, MYL12B, DIAPH3, PMF1, NCF4, WAS, PAK5, ARHGEF10, VAV1, NET1, SAMM50, SKA2, SKA1, DEF6,
SOS2, MAPRE1, RHOBTB2, TUBA1A, KIF18A, CDC42, TAOK3, RHOD, ARHGAP11B, PCDH7, ARL13B, JAG1, SRRM1, DBN1, H2BC14, DYNLL1, DOCK6, USP9X, PLEKHG6, DVL2, ARHGAP12, BTK, PRKCB, FMNL2, CHN2,
MOSPD2, STOM, YWHAB, BUB1, DLG4, KIF2C, DOCK11, ARHGAP26, DOCK5, WASL, PEAK1, CDC20, WDR91, S100A9, SRGAP2, DOCK8, BAIAP2, WWP2, GNA13, WASF2, CENPC, MAD2L1, RHOBTB1, SCRIB, GRB2,
CENPK, ARHGAP28, RAC3, H3C15, ZWILCH, CDC42EP1, DOCK9, SENP1, RHPN1, YWHAZ, EMC3, HGS, ARAP3, VANGL2, ARHGAP44, PKN3, ARHGEF25, GPS1, FGD5, PPP2R5E, PRAG1, ARHGDIB, ARHGEF18, NDC80, MYO9B,
ARHGAP6, SLC1A5, PARD6A, PLXNA1, CIT, VAV3, DST, CENPE, FLOT2, UACA, CENPI, DNMBP, CAVIN1, PAK2, AHCTF1, RND2, EMD, SLITRK3, ARPC1A, PTK2B, BLTP3B, TEX2, BUB3, MEN1, ARHGEF6,
SHKBP1, CENPQ, CDC42SE2, WIPF3, ARHGAP1, H2BC15, PIK3CA, IL32, KLK2, RAPGEF1, RHOC, CCDC88A, MCF2, GIT2, PDPK1, PAK1, ZW10, MAP3K11, GMIP, ARHGEF28, ITGB1, TAX1BP3, VANGL1, DOCK3, PAK6,
PIK3R4, RHOQ, DLC1, NUP107, NF2, ARHGAP19, DVL1, MYH11, NCKIPSD, PREX2, ARPC3, NIPSNAP2, CFTR, KIF5B, ABI2, H2BC9, LIMK1, MUC13, PPP1R12B, PREX1, SH3RF1, YWHAQ, PIK3R1, TMOD3, PTK2,
RBBP6, PRKCZ, PAFAH1B1, LRRC1, CDC37, PLD2, DSG2, H2AC20, RBMX, ERBIN, S100A8, MYH10, FRS3, KIDINS220, CYFIP2, H2BC1, STK10, SACK1B, ARHGAP9, CENPS-CORT, DDX39B, IQGAP1

Link: https://reactome.org/PathwayBrowser/#/R-HSA-194315
